intrinsic cardiomyopathy
Rattus norvegicus, Alliance of Genome Resources disease annotations

A cardiomyopathy that is characterized as weakness in the muscle of the heart that is not due to an identifiable external cause.

Identifier: DOID:0060036
Parent terms: is a cardiomyopathy
Child terms with annotated genes: arrhythmogenic right ventricular cardiomyopathy (24); left ventricular noncompaction (15); arrhythmogenic biventricular cardiomyopathy (1); hypertrophic cardiomyopathy (143); dilated cardiomyopathy (256); long QT syndrome (27); restrictive cardiomyopathy (28)
Further genes annotated only to more specific terms: 402
Evidence codes: IEA electronic annotation

Associated genes (51):
- Cct3 (chaperonin containing TCP1 subunit 3): implicated via orthology, IEA based on CCT3 (Dme)
- Cct4 (chaperonin containing TCP1 subunit 4): implicated via orthology, IEA based on CCT4 (Dme)
- Cct5 (chaperonin containing TCP1 subunit 5): implicated via orthology, IEA based on CCT5 (Dme)
- Cct6a (chaperonin containing TCP1 subunit 6A): implicated via orthology, IEA based on CCT6 (Dme)
- Cct6a-ps3 (chaperonin containing Tcp1, subunit 6A (zeta 1), pseudogene 3): implicated via orthology, IEA based on CCT6 (Dme)
- Cct6a-ps7 (chaperonin containing Tcp1, subunit 6A (zeta 1), pseudogene 7): implicated via orthology, IEA based on CCT6 (Dme)
- Cct6b (chaperonin containing TCP1 subunit 6B): implicated via orthology, IEA based on CCT6 (Dme)
- Cct7 (chaperonin containing TCP1 subunit 7): implicated via orthology, IEA based on CCT7 (Dme)
- Daam1 (dishevelled associated activator of morphogenesis 1): implicated via orthology, IEA based on Daam1 (Mmu)
- Dsg2 (desmoglein 2): implicated via orthology, IEA based on Dsg2 (Mmu)
- LOC100361180 (40S ribosomal protein S17-like): implicated via orthology, IEA based on RpS17 (Dme)
- LOC100362366 (40S ribosomal protein S17-like): implicated via orthology, IEA based on RpS17 (Dme)
- LOC100365810 (40S ribosomal protein S17-like): implicated via orthology, IEA based on RpS17 (Dme)
- LOC100365839 (40S ribosomal protein S3a-like): implicated via orthology, IEA based on RpS3A (Dme)
- LOC108351703 (60S ribosomal protein L27a-like): implicated via orthology, IEA based on RpL27A (Dme)
- LOC120098252 (60S acidic ribosomal protein P1-like): implicated via orthology, IEA based on RpLP1 (Dme)
- Mrps2 (mitochondrial ribosomal protein S2): implicated via orthology, IEA based on mRpS2 (Dme)
- Mrps33 (mitochondrial ribosomal protein S33): implicated via orthology, IEA based on mRpS33 (Dme)
- Myh7 (myosin heavy chain 7): marker via orthology, IEA based on MYH7 (Hsa)
- Nppa (natriuretic peptide A): marker via orthology, IEA based on NPPA (Hsa)
- Rpl27a (ribosomal protein L27A): implicated via orthology, IEA based on RpL27A (Dme)
- Rpl27a-ps6 (ribosomal protein L27a, pseudogene 6): implicated via orthology, IEA based on RpL27A (Dme)
- Rpl27al3 (ribosomal protein L27A like 3): implicated via orthology, IEA based on RpL27A (Dme)
- Rpl27al5 (ribosomal protein L27A like 5): implicated via orthology, IEA based on RpL27A (Dme)
- Rpl27al6 (ribosomal protein L27A like 6): implicated via orthology, IEA based on RpL27A (Dme)
- Rpl27al7 (ribosomal protein L27A like 7): implicated via orthology, IEA based on RpL27A (Dme)
- Rpl5 (ribosomal protein L5): implicated via orthology, IEA based on RpL5 (Dme)
- Rplp1 (ribosomal protein lateral stalk subunit P1): implicated via orthology, IEA based on RpLP1 (Dme)
- Rplp1l1 (ribosomal protein lateral stalk subunit P1 like 1): implicated via orthology, IEA based on RpLP1 (Dme)
- Rps13 (ribosomal protein S13): implicated via orthology, IEA based on RpS13 (Dme)
- Rps13-ps10 (ribosomal protein S13, pseudogene 10): implicated via orthology, IEA based on RpS13 (Dme)
- Rps13l1 (ribosomal protein S13 like 1): implicated via orthology, IEA based on RpS13 (Dme)
- Rps15a (ribosomal protein S15a): implicated via orthology, IEA based on RpS15Aa (Dme)
- Rps15a-ps3 (ribosomal protein S15a, pseudogene 3): implicated via orthology, IEA based on RpS15Aa (Dme)
- Rps15a-ps9 (ribosomal protein S15a, pseudogene 9): implicated via orthology, IEA based on RpS15Aa (Dme)
- Rps15al2 (ribosomal protein S15A-like 2): implicated via orthology, IEA based on RpS15Aa (Dme)
- Rps15al4 (ribosomal protein S15A-like 4): implicated via orthology, IEA based on RpS15Aa (Dme)
- Rps15al7 (ribosomal protein S15a like 7): implicated via orthology, IEA based on RpS15Aa (Dme)
- Rps17 (ribosomal protein S17): implicated via orthology, IEA based on RpS17 (Dme)
- Rps17-ps14 (ribosomal protein S17, pseudogene 14): implicated via orthology, IEA based on RpS17 (Dme)
- Rps17l1 (ribosomal protein S17 like 1): implicated via orthology, IEA based on RpS17 (Dme)
- Rps17l2 (ribosomal protein S17 like 2): implicated via orthology, IEA based on RpS17 (Dme)
- Rps17l4 (ribosomal protein S17 like 4): implicated via orthology, IEA based on RpS17 (Dme)
- Rps3 (ribosomal protein S3): implicated via orthology, IEA based on RpS3 (Dme)
- Rps3a (ribosomal protein S3a): implicated via orthology, IEA based on RpS3A (Dme)
- Rps3l1 (ribosomal protein S3 like 1): implicated via orthology, IEA based on RpS3 (Dme)
- Rps5 (ribosomal protein S5): implicated via orthology, IEA based on RpS5a (Dme)
- Tnnt1 (troponin T1, slow skeletal type): implicated via orthology, IEA based on up (Dme)
- Tnnt2 (troponin T2, cardiac type): implicated via orthology, IEA based on up (Dme)
- Tnnt3 (troponin T3, fast skeletal type): implicated via orthology, IEA based on up (Dme)
- Traf6 (TNF receptor associated factor 6): marker via orthology, IEA based on TRAF6 (Hsa)
